chemical compound accumulation: increased (dUTP)
Saccharomyces cerevisiae S288C, Saccharomyces Genome Database phenotype annotations

Parent terms: is a chemical compound accumulation: increased

Genes whose perturbation gives this phenotype (1):
- MET7 (tetrahydrofolate synthase): null, classical genetics, 10-fold or greater increase in levels of dUTP PMID:31647103
